# histone dopaminyltransferase activity

Organism: Rattus norvegicus
Source: Gene Ontology annotations
Aspect: molecular function
Evidence codes: ISO sequence orthology; ISS sequence or structural similarity

Catalysis of the reaction: dopamine + L-glutaminyl-[histone] = 5-dopaminyl-L-glutamyl-[histone] + NH4+.

Genes annotated directly (1):
- Tgm2 (transglutaminase 2): enables, ISS; ISO

Identifier: GO:0120297
Parent terms: is a peptide dopaminyltransferase activity; is a histone modifying activity
